# ionotropic glutamate receptor binding (GO:0035255)

Organism: Rattus norvegicus
Source: miEAA, GO Annotations indirect mature

microRNAs (14):
rno-miR-132-3p, rno-miR-144-3p, rno-miR-17-5p, rno-miR-181a-5p, rno-miR-199a-5p, rno-miR-200a-3p, rno-miR-21-3p, rno-miR-21-5p, rno-miR-212-3p, rno-miR-216a-5p, rno-miR-26a-5p, rno-miR-26b-5p, rno-miR-30e-5p, rno-miR-351-5p
